Compound: sertraline
Species: Homo sapiens
Database: DSigDB
Evidence: approved drug, PubChem bioassay activity

Targets (29):
- ADRA2A (adrenoceptor alpha 2A): IC50 0.2888 uM
- ADRA2B (adrenoceptor alpha 2B): IC50 0.1814 uM
- ADRA2C (adrenoceptor alpha 2C): IC50 4.477 uM
- APAF1 (apoptotic peptidase activating factor 1)
- ATXN2 (ataxin 2): Potency 14.1254 uM; Potency 25.1189 uM
- CHRM1 (cholinergic receptor muscarinic 1): IC50 1.2882 uM
- CHRM2 (cholinergic receptor muscarinic 2): IC50 2.7675 uM
- CHRM4 (cholinergic receptor muscarinic 4): IC50 2.6309 uM
- CHRM5 (cholinergic receptor muscarinic 5): IC50 0.5073 uM
- CYP2C19 (cytochrome P450 family 2 subfamily C member 19): IC50 1.0 uM
- DRD1 (dopamine receptor D1): Potency 10.0 uM; Potency 11.2202 uM
- HTR2A (5-hydroxytryptamine receptor 2A): IC50 2.7409 uM
- HTR2B (5-hydroxytryptamine receptor 2B): IC50 3.3935 uM
- HTR2C (5-hydroxytryptamine receptor 2C): IC50 1.083 uM
- IDH1 (isocitrate dehydrogenase (NADP(+)) 1): Potency 10.3225 uM
- KCNH2 (potassium voltage-gated channel subfamily H member 2): IC50 8.3173 uM
- MC5R (melanocortin 5 receptor): IC50 4.598 uM
- MCHR1 (melanin concentrating hormone receptor 1)
- MDM2 (MDM2 proto-oncogene)
- MDM4 (MDM4 regulator of p53)
- NPBWR1 (neuropeptides B and W receptor 1)
- SIGMAR1 (sigma receptor chaperone 1): IC50 0.0697 uM
- SLC5A7 (solute carrier family 5 member 7)
- SLC6A2 (solute carrier family 6 member 2): IC50 0.825 uM; IC50 0.9848 uM
- SLC6A3 (solute carrier family 6 member 3): IC50 0.0324 uM; IC50 0.31 uM
- SLC6A4 (solute carrier family 6 member 4): IC50 0.000141 uM; IC50 0.003 uM
- STK33 (serine/threonine kinase 33)
- TAAR1 (trace amine associated receptor 1)
- UBE2N (ubiquitin conjugating enzyme E2 N)
